# MPS VII - Sly syndrome

Organism: Homo sapiens
Source: Harmonizome dataset Reactome Pathways 2014
Set type: pathway

Genes (121):
- ABCC5 (ATP binding cassette subfamily C member 5)
- ACAN (aggrecan)
- AGRN (agrin)
- ARSB (arylsulfatase B)
- B3GALT6 (beta-1,3-galactosyltransferase 6)
- B3GAT1 (beta-1,3-glucuronyltransferase 1)
- B3GAT2 (beta-1,3-glucuronyltransferase 2)
- B3GAT3 (beta-1,3-glucuronyltransferase 3)
- B3GNT1
- B3GNT2 (UDP-GlcNAc:betaGal beta-1,3-N-acetylglucosaminyltransferase 2)
- B3GNT3 (UDP-GlcNAc:betaGal beta-1,3-N-acetylglucosaminyltransferase 3)
- B3GNT4 (UDP-GlcNAc:betaGal beta-1,3-N-acetylglucosaminyltransferase 4)
- B3GNT7 (UDP-GlcNAc:betaGal beta-1,3-N-acetylglucosaminyltransferase 7)
- B4GALT1 (beta-1,4-galactosyltransferase 1)
- B4GALT2 (beta-1,4-galactosyltransferase 2)
- B4GALT3 (beta-1,4-galactosyltransferase 3)
- B4GALT4 (beta-1,4-galactosyltransferase 4)
- B4GALT5 (beta-1,4-galactosyltransferase 5)
- B4GALT6 (beta-1,4-galactosyltransferase 6)
- B4GALT7 (beta-1,4-galactosyltransferase 7)
- BCAN (brevican)
- BGN (biglycan)
- CD44 (CD44 molecule (IN blood group))
- CHP1 (calcineurin like EF-hand protein 1)
- CHPF (chondroitin polymerizing factor)
- CHPF2 (chondroitin polymerizing factor 2)
- CHST1 (carbohydrate sulfotransferase 1)
- CHST11 (carbohydrate sulfotransferase 11)
- CHST12 (carbohydrate sulfotransferase 12)
- CHST13 (carbohydrate sulfotransferase 13)
- CHST14 (carbohydrate sulfotransferase 14)
- CHST15 (carbohydrate sulfotransferase 15)
- CHST2 (carbohydrate sulfotransferase 2)
- CHST3 (carbohydrate sulfotransferase 3)
- CHST5 (carbohydrate sulfotransferase 5)
- CHST6 (carbohydrate sulfotransferase 6)
- CHST7 (carbohydrate sulfotransferase 7)
- CHST9 (carbohydrate sulfotransferase 9)
- CHSY1 (chondroitin sulfate synthase 1)
- CHSY3 (chondroitin sulfate synthase 3)
- CSGALNACT1 (chondroitin sulfate N-acetylgalactosaminyltransferase 1)
- CSGALNACT2 (chondroitin sulfate N-acetylgalactosaminyltransferase 2)
- CSPG4 (chondroitin sulfate proteoglycan 4)
- CSPG5 (chondroitin sulfate proteoglycan 5)
- DCN (decorin)
- DSE (dermatan sulfate epimerase)
- DSEL (dermatan sulfate epimerase like)
- EXT1 (exostosin glycosyltransferase 1)
- EXT2 (exostosin glycosyltransferase 2)
- FMOD (fibromodulin)
- GLB1 (galactosidase beta 1)
- GLB1L (galactosidase beta 1 like)
- GLCE (glucuronic acid epimerase)
- GNS (glucosamine (N-acetyl)-6-sulfatase)
- GPC1 (glypican 1)
- GPC2 (glypican 2)
- GPC3 (glypican 3)
- GPC4 (glypican 4)
- GPC5 (glypican 5)
- GPC6 (glypican 6)
- GUSB (glucuronidase beta)
- GXYLT1 (glucoside xylosyltransferase 1)
- GXYLT2 (glucoside xylosyltransferase 2)
- HAS1 (hyaluronan synthase 1)
- HAS2 (hyaluronan synthase 2)
- HAS3 (hyaluronan synthase 3)
- HEXA (hexosaminidase subunit alpha)
- HEXB (hexosaminidase subunit beta)
- HMMR (hyaluronan mediated motility receptor)
- HPSE (heparanase)
- HPSE2 (heparanase 2 (inactive))
- HS2ST1 (heparan sulfate 2-O-sulfotransferase 1)
- HS3ST1 (heparan sulfate-glucosamine 3-sulfotransferase 1)
- HS3ST2 (heparan sulfate-glucosamine 3-sulfotransferase 2)
- HS3ST3A1 (heparan sulfate-glucosamine 3-sulfotransferase 3A1)
- HS3ST3B1 (heparan sulfate-glucosamine 3-sulfotransferase 3B1)
- HS3ST4 (heparan sulfate-glucosamine 3-sulfotransferase 4)
- HS3ST5 (heparan sulfate-glucosamine 3-sulfotransferase 5)
- HS3ST6 (heparan sulfate-glucosamine 3-sulfotransferase 6)
- HS6ST1 (heparan sulfate 6-O-sulfotransferase 1)
- HS6ST2 (heparan sulfate 6-O-sulfotransferase 2)
- HS6ST3 (heparan sulfate 6-O-sulfotransferase 3)
- HSPG2 (heparan sulfate proteoglycan 2)
- HYAL1 (hyaluronidase 1)
- HYAL2 (hyaluronidase 2)
- HYAL3 (hyaluronidase 3)
- IDS (iduronate 2-sulfatase)
- IDUA (alpha-L-iduronidase)
- KERA (keratocan)
- LUM (lumican)
- LYVE1 (lymphatic vessel endothelial hyaluronan receptor 1)
- NAGLU (N-acetyl-alpha-glucosaminidase)
- NCAN (neurocan)
- NDST1 (N-deacetylase and N-sulfotransferase 1)
- NDST2 (N-deacetylase and N-sulfotransferase 2)
- NDST3 (N-deacetylase and N-sulfotransferase 3)
- NDST4 (N-deacetylase and N-sulfotransferase 4)
- OGN (osteoglycin)
- OMD (osteomodulin)
- PAPSS1 (3'-phosphoadenosine 5'-phosphosulfate synthase 1)
- PAPSS2 (3'-phosphoadenosine 5'-phosphosulfate synthase 2)
- PRELP (proline and arginine rich end leucine rich repeat protein)
- SDC1 (syndecan 1)
- SDC2 (syndecan 2)
- SDC3 (syndecan 3)
- SDC4 (syndecan 4)
- SGSH (N-sulfoglucosamine sulfohydrolase)
- SLC26A1 (solute carrier family 26 member 1)
- SLC26A2 (solute carrier family 26 member 2)
- SLC35B2 (solute carrier family 35 member B2)
- SLC35B3 (solute carrier family 35 member B3)
- SLC35D2 (solute carrier family 35 member D2)
- SLC9A1 (solute carrier family 9 member A1)
- ST3GAL1 (ST3 beta-galactoside alpha-2,3-sialyltransferase 1)
- ST3GAL2 (ST3 beta-galactoside alpha-2,3-sialyltransferase 2)
- ST3GAL3 (ST3 beta-galactoside alpha-2,3-sialyltransferase 3)
- ST3GAL4 (ST3 beta-galactoside alpha-2,3-sialyltransferase 4)
- ST3GAL6 (ST3 beta-galactoside alpha-2,3-sialyltransferase 6)
- STAB2 (stabilin 2)
- UST (uronyl 2-sulfotransferase)
- VCAN (versican)
